Organism: Homo sapiens
Source: Human Phenotype Ontology gene annotations

Genes with this phenotype in their diseases (14):
- ALG5 (ALG5 dolichyl-phosphate beta-glucosyltransferase): Autosomal dominant polycystic kidney disease (ORPHA:730, frequent)
- ALG9 (ALG9 alpha-1,2-mannosyltransferase): Autosomal dominant polycystic kidney disease (ORPHA:730, frequent)
- BICC1 (BicC family RNA binding protein 1): Autosomal dominant polycystic kidney disease (ORPHA:730, frequent)
- COL4A3 (collagen type IV alpha 3 chain): Alport syndrome 3b, autosomal recessive (OMIM:620536, 1/6)
- CUBN (cubilin): proteinuria, chronic benign (OMIM:618884, 39/39)
- DNAJB11 (DnaJ heat shock protein family (Hsp40) member B11): Autosomal dominant polycystic kidney disease (ORPHA:730, frequent)
- GALT (galactose-1-phosphate uridylyltransferase): classic galactosemia (OMIM:230400)
- GANAB (glucosidase II alpha subunit): Autosomal dominant polycystic kidney disease (ORPHA:730, frequent)
- IFT140 (intraflagellar transport 140): Autosomal dominant polycystic kidney disease (ORPHA:730, frequent)
- LMNA (lamin A/C): familial partial lipodystrophy, Dunnigan type (OMIM:151660, 3/6)
- NEK8 (NIMA related kinase 8): Autosomal dominant polycystic kidney disease (ORPHA:730, frequent)
- PEX1 (peroxisomal biogenesis factor 1): peroxisome biogenesis disorder 1A (Zellweger) (OMIM:214100)
- PKD1 (polycystin 1, transient receptor potential channel interacting): Autosomal dominant polycystic kidney disease (ORPHA:730, frequent)
- PKD2 (polycystin 2, transient receptor potential cation channel): Autosomal dominant polycystic kidney disease (ORPHA:730, frequent)

Further genes annotated to more specific terms (10):
KCNJ11, IER3IP1, STAT3, ABCC8, PDX1, AMN, INS, GCK, SLC37A4, MIA3

Phenotype: Albuminuria
Increased concentration of albumin in the urine.
Identifier: HP:0012592
Parent terms: is a Abnormal urine protein level
Child terms with annotated genes: Moderate albuminuria (10)
